rno-miR-485-3p
Rattus norvegicus, miRDB v6.0

Method: targets predicted by MirTarget, scored from 50 to 100; a score above 80 is most likely real

Predicted targets, score 80 to 90 (16):
- Ccdc93 (CCC complex scaffolding subunit CCDC93)
- Cdc123 (cell division cycle 123)
- Foxq1 (forkhead box Q1)
- Gabrb3 (gamma-aminobutyric acid type A receptor subunit beta 3)
- Ndufaf4 (NADH:ubiquinone oxidoreductase complex assembly factor 4)
- Nova1 (NOVA alternative splicing regulator 1)
- Pabir2 (PABIR family member 2)
- Pgr (progesterone receptor)
- Plk4 (polo-like kinase 4)
- Rai1 (retinoic acid induced 1)
- Raph1 (Ras association (RalGDS/AF-6) and pleckstrin homology domains 1)
- Rbm5 (RNA binding motif protein 5)
- Tent4b (terminal nucleotidyltransferase 4B)
- Twist2 (twist family bHLH transcription factor 2)
- Tymp (thymidine phosphorylase)
- Ube2h (ubiquitin-conjugating enzyme E2H)

Predicted targets, score 90 to 100 (6):
- Naa15 (N(alpha)-acetyltransferase 15, NatA auxiliary subunit)
- Fez1 (fasciculation and elongation protein zeta 1)
- Xpo4 (exportin 4)
- Grb2 (growth factor receptor bound protein 2)
- Trappc6b (trafficking protein particle complex subunit 6B)
- Slc6a19 (solute carrier family 6 member 19)
